CTS1 (Saccharomyces cerevisiae): relations recorded in curated interaction databases

CTS1 interacts with CCR4 (BioGRID) [PMID 29158339]; SSA1 (IntAct) [PMID 19536198]; SSA2 (IntAct) [PMID 19536198].